glutamate-1-semialdehyde 2,1-aminomutase activity
Pseudomonas aeruginosa PAO1, Gene Ontology annotations

Catalysis of the reaction: (S)-4-amino-5-oxopentanoate = 5-aminolevulinate.

Identifier: GO:0042286
Parent terms: is a intramolecular aminotransferase activity
Aspect: molecular function
Evidence codes: EXP inferred from experiment; IBA biological aspect of ancestor; IEA electronic annotation

Genes annotated directly (3):
- PA5523 (aminotransferase): enables, IBA
- PA4088 (aminotransferase): enables, EXP PMID:29684343; IBA
- hemL (glutamate-1-semialdehyde aminotransferase): enables, IEA; IBA
